Disease: Pneumonia
Species: Homo sapiens
Database: Comparative Toxicogenomics Database
Identifier: MESH:D011014

Marker or mechanism genes (55):
- ABCF1 (ATP binding cassette subfamily F member 1): PMID 21625544
- AHR (aryl hydrocarbon receptor): PMID 23337360
- CASP1 (caspase 1): PMID 21625544
- CCL11 (C-C motif chemokine ligand 11): PMID 21625544
- CCL12: PMID 21625544
- CCL17 (C-C motif chemokine ligand 17): PMID 21625544
- CCL19 (C-C motif chemokine ligand 19): PMID 21625544
- CCL2 (C-C motif chemokine ligand 2): PMID 21625544
- CCL20 (C-C motif chemokine ligand 20): PMID 21625544
- CCL24 (C-C motif chemokine ligand 24): PMID 21625544
- CCL4 (C-C motif chemokine ligand 4): PMID 21625544
- CCL7 (C-C motif chemokine ligand 7): PMID 21625544
- CCL8 (C-C motif chemokine ligand 8): PMID 21625544
- CCL9: PMID 21625544
- CCR1 (C-C motif chemokine receptor 1): PMID 21625544
- CCR2 (C-C motif chemokine receptor 2): PMID 21625544
- CCR6 (C-C motif chemokine receptor 6): PMID 21625544
- CCR9 (C-C motif chemokine receptor 9): PMID 21625544
- CD40LG (CD40 ligand): PMID 21625544
- CSF2 (colony stimulating factor 2): PMID 11732872
- CX3CL1 (C-X3-C motif chemokine ligand 1): PMID 21625544
- CXCL1 (C-X-C motif chemokine ligand 1): PMID 21625544
- CXCL15: PMID 21625544
- CXCL5 (C-X-C motif chemokine ligand 5): PMID 21625544
- CXCL9 (C-X-C motif chemokine ligand 9): PMID 21625544
- CXCR2 (C-X-C motif chemokine receptor 2): PMID 21625544
- CXCR3 (C-X-C motif chemokine receptor 3): PMID 21625544
- HMOX1 (heme oxygenase 1): PMID 16582079
- IFNG (interferon gamma): PMID 21625544
- IKBKB (inhibitor of nuclear factor kappa B kinase subunit beta): PMID 31095431
- IL13 (interleukin 13): PMID 21625544
- IL17A (interleukin 17A): PMID 21625544
- IL18 (interleukin 18): PMID 21625544
- IL1B (interleukin 1 beta): PMID 21625544
- IL1R1 (interleukin 1 receptor type 1): PMID 21625544
- IL1R2 (interleukin 1 receptor type 2): PMID 21625544
- IL2RB (interleukin 2 receptor subunit beta): PMID 21625544
- IL33 (interleukin 33): PMID 24453940
- IL4 (interleukin 4): PMID 21625544
- IL5RA (interleukin 5 receptor subunit alpha): PMID 21625544
- IL6 (interleukin 6): PMID 21625544
- IL6ST (interleukin 6 cytokine family signal transducer): PMID 21625544
- ITGB2 (integrin subunit beta 2): PMID 21625544
- MYD88 (MYD88 innate immune signal transduction adaptor): PMID 26882889
- MYLK (myosin light chain kinase): PMID 15863634
- OVAAL (ovarian adenocarcinoma amplified long non-coding RNA): PMID 23642096
- PARP1 (poly(ADP-ribose) polymerase 1): PMID 20561897
- PF4 (platelet factor 4): PMID 21625544
- POMC (proopiomelanocortin): PMID 6254450
- SPP1 (secreted phosphoprotein 1): PMID 21625544
- TGFB1 (transforming growth factor beta 1): PMID 21625544
- TLR4 (toll like receptor 4): PMID 26882889
- TNF (tumor necrosis factor): PMID 21625544, 28917655, 34390737
- TNFRSF1A (TNF receptor superfamily member 1A): PMID 21625544
- TNFRSF1B (TNF receptor superfamily member 1B): PMID 21625544

Therapeutic target genes (6):
- AGT (angiotensinogen): PMID 28960804
- EGR1 (early growth response 1): PMID 29787794
- LIAS (lipoic acid synthetase): PMID 32017981
- MIR150 (microRNA 150): PMID 29205062
- SIRT1 (sirtuin 1): PMID 24633890
- TNF (tumor necrosis factor): PMID 21625544, 28917655, 34390737
